Phenotype: extra cell division postembryonic
Species: Caenorhabditis elegans
Database: WormBase phenotype annotations
Description: Animals execute supernumerary cell divisions post-hatching.
Identifier: WBPhenotype:0000358
Parent terms: is a postembryonic cell lineage variant

Genes whose perturbation gives this phenotype (21):
- cdc-14 (Tyrosine-protein phosphatase cdc-14): (allele) WBPaper00024303
- cdk-8 (Cyclin-dependent kinase 8): (RNAi) WBPaper00031331
- cki-1 (Cyclin-dependent kinase inhibitor 1): (allele) WBPaper00024303; (RNAi) WBPaper00003201; (RNAi) WBPaper00029347
- cul-1 (Cullin-1): (allele) WBPaper00004382
- dpy-22 (Mediator of RNA polymerase II transcription subunit 12): (RNAi) WBPaper00031331
- ham-3 (SWI/SNF chromatin-remodeling accessory subunit 1): (allele) WBPaper00049018
- lin-14 (Protein lin-14): (allele) WB:WBVar00089587
- lin-23 (F-box domain-containing protein;F-box/WD repeat-containing protein lin-23): (allele) WB:WBVar00144379
- lin-29 (C2H2-type domain-containing protein;Zinc finger transcription factor lin-29): (allele) WB:WBVar00089429
- lin-35 (Retinoblastoma-like protein homolog lin-35): (RNAi) WBPaper00031331
- lip-1 (Dual specificity protein phosphatase lip-1): (RNAi) WBPaper00031331
- mev-1 (Succinate dehydrogenase cytochrome b560 subunit, mitochondrial): (allele) WB:WBVar00088257
- pop-1 (Protein pop-1): (RNAi) WBPaper00037609; (RNAi) WBPaper00005116
- skr-7 (Skp1-related protein): (allele) WB:WBVar00252198
- sli-1 (E3 ubiquitin-protein ligase CBL): (RNAi) WBPaper00031331
- sop-3 (Mediator complex subunit 1;Mediator of RNA polymerase II transcription subunit 1.1): (RNAi) WBPaper00031331
- sur-5 (Acetoacetyl-CoA synthetase): (RNAi) WBPaper00031331
- sys-1 (Beta-catenin homolog sys-1): (RNAi) WBPaper00033137
- T25C12.11 (ncRNA): (allele) WB:WBVar00089587
- T25C12.12 (ncRNA): (allele) WB:WBVar00089587
- W10C8.17 (ncRNA): (RNAi) WBPaper00005116
